Organism: Homo sapiens
Source: Enrichr library Virus-Host PPI P-HIPSTer 2020
Set type: human proteins that interact, or are predicted to interact, with a virus or viral protein
Resource: http://phipster.org/

Genes (18):
BRCA1 CTNNB1 ESR1 FN1 GRB2 RB1 RBL1 SFN SRC STAT1 STAT3 VHL YWHAB YWHAE YWHAG YWHAH YWHAQ YWHAZ

Set: Sandfly fever Naples virus Glycoproteins G1 and G2 precursor
